Organism: Homo sapiens
Source: DisGeNET, all sources
Class: Finding

Score 0.1 to 0.3 (12):
- CTBP1 (C-terminal binding protein 1)
- LETM1 (leucine zipper and EF-hand containing transmembrane protein 1)
- LFNG (LFNG O-fucosylpeptide 3-beta-N-acetylglucosaminyltransferase)
- WHCR (Wolf-Hirschhorn syndrome)
- NSD2 (nuclear receptor binding SET domain protein 2)
- NELFA (negative elongation factor complex member A)
- DLL3 (delta like canonical Notch ligand 3)
- CPLX1 (complexin 1)
- FGFRL1 (fibroblast growth factor receptor like 1)
- HES7 (hes family bHLH transcription factor 7)
- RIPPLY2 (ripply transcriptional repressor 2)
- MESP2 (mesoderm posterior bHLH transcription factor 2)

Disease: Rib segmentation abnormalities
UMLS: C1968999
